# Noonan syndrome-like disorder with loose anagen hair 2

Organism: Homo sapiens
Source: Alliance of Genome Resources disease annotations
Evidence codes: IAGP association of genotype and phenotype

A Noonan syndrome-like disorder with loose anagen hair that has material basis in heterozygous mutation in the PPP1CB gene on chromosome 2p23.

Associated genes (1):
- PPP1CB (protein phosphatase 1 catalytic subunit beta): implicated, IAGP

Identifier: DOID:0080693
Synonyms: NSLH2; PPP1CB-RELATED CONDITION
Parent terms: is a Noonan syndrome-like disorder with loose anagen hair
